Organism: Homo sapiens
Source: ChEA3 tissue library, liver
Content: genes co-expressed with the factor in samples of this tissue

Co-expressed genes (300):
TANGO6, LBX2, SHF, TCL1B, MRPL46, RP3-511B24.5, NAA60, PINK1, SEC16B, FTCDNL1, GPR146, RP11-1280N14.3, SEPTIN14P19, R3HDM2, RNASE4, RP11-1036E20.7, HMGB1P35, NT5C1B, AHCYP2, TIRAP, SAA2-SAA4, EEF1DP2, PDXDC2P, NLRP11, RP11-134G8.6,
FDPSP3, CARHSP1, CPT2, C3orf85, MEI4, ZP3RP, THTPA, RP11-141C7.2, NFATC3, ORAI3, SEPTIN7P9, ACSM5P1, CCDC196, RP11-505K9.4, TEX21P, AC007389.1, POLDIP2, RP11-1305N21.3, RPL7P60, RP11-73B2.6, RP11-848G14.2, SORD2P, RP11-231C14.6, RP11-195F19.5, RP11-903H12.5,
KIAA0040, ZNRF2P2, RBBP4P2, PLGLB2, MT1CP, TEN1, MBL1P, RP11-403P17.5, MT1DP, ABCB1, JMJD8, FAM238A, CD101, PFN1P3, API5P2, MT1X, ANG, RPS21P4, RP11-727F15.14, PKD1L3, MYH2, RP11-343C2.9, MGAT2, SAA4, SLC25A52,
PSMB3P2, RNF2P1, GTF2IP12, RP11-508N22.9, RP11-434D12.1, FBP2, HNRNPCP2, ADAM20P1, HNRNPA1P62, RNF185, OR5AK2, HEATR4, AC005779.2, DYNLRB2, RPL23AP34, ADAD2, PDZK1P1, ST7, RP11-236F9.2, MLYCD, TMED6, CTB-20D2.1, RP11-98L12.2, CALML3, RP11-343C2.7,
CLCP1, BMS1P7, RP11-84A14.6, GOLGA8M, SMAD1, ACOT6, RP11-15H20.8, IFITM4P, GNRHR, TSSK1B, UBXN8, LAP3, PGBD4P3, CTD-2207L17.1, AC007228.8, PFN1P4, RP11-795F19.5, HCG27, LINC02881, PDXDC1, SCGB1A1, CCDC179, CLDN34, RP11-403I13.4, PPP1R2P2,
PGA5, ST13P5, RP4-614O4.11, RP11-407P15.1, RP11-303G3.6, RP11-342A23.1, LRTM3, BMS1P21, BP-2171C21.2, TEX12, RP11-10G12.2, AC073135.8, CICP6, C10orf143, CEP164P1, RP11-1221G12.2, SPINK7, CTD-2547E10.6, GLUD1P6, SMIM2, CFAP99, FAM25A, RP11-369J21.13, GTF2IP7, OR7E47P,
HCG22, RP5-1173I20.1, RP11-128B16.5, RPL23AP51, RP11-382B18.5, RP11-69H7.2, SLC6A21P, ZRANB1, XX-FW81066F1.2, GS1-114I9.3, NUDT3, RP11-403I13.9, MRPL35P3, BTG1P1, RP11-885B4.2, DPPA2P4, RP11-574K11.31, RP11-702H23.2, AC092798.2, CH17-478G19.2, OR2A1, RP11-15B24.3, MBLAC1, OR5AK1P, AL365273.1,
PCBP2P1, CTD-2285G11.1, PFN1P6, CTC-250P20.2, PRSS51, RP11-605P22.1, HSFY2, MRPL35P2, ACKR5, OAZ3, FDPSP7, AC009120.3, CHRNB2, IMPA1P1, TRIM26BP, GPR79P, AC023908.1, NUS1P2, RP11-157L3.6, ST3GAL1P1, FAM91A3P, RP13-210D15.4, AC018804.6, OR6U2P, CLCA4,
RP11-6B6.3, RP11-346J10.2, RP11-741G21.1, OR6M3P, RP11-25H11.1, AC213203.1, YTHDF3, RP11-435F17.3, RP11-123K3.4, ABHD16A, FADS2B, TRGV2, RP11-574E24.3, AC243587.1, HMGN2P5, RP5-937E21.8, AC018735.1, RP11-212P7.1, ADH7, RP11-643G16.4, HMGN2P28, SIGLEC22P, PSPC1P1, RPL13P6, LINC00674,
MED28P7, RP11-274B21.13, RP11-111F5.5, MUC22, AC010547.9, HORMAD2, PMM2, SLC38A3, OR5BT1P, RP11-295H24.3, RP11-478C6.2, AC130709.1, SMURF2P1, SMIM26, RIOX1, UBE2L2, ERICH2, KCNIP2, RP11-100G15.12, PCBP2, LRRC77P, RP11-262H14.11, HMGN2P38, AC000095.12, RP11-1281K21.2,
CCPG1, CTC-312O10.2, H3P4, RP11-763B22.3, RP11-74M13.5, FAM91A1, HMGB3P20, HMGN2P27, ESRRAP2, RP11-497H16.7, IDI2, BMS1P3, AP002884.2, RP5-1065J22.4, RP11-697N18.3, OFD1P6Y, BMS1P2, CTD-2666L21.1, ZNF839P1, C11orf97, PLGLB1, SPTLC1P1, C16orf46, ANTXRLP1, RP11-50E11.2,
RSU1P3, DEFB109B, GCSHP3, RP11-353N4.5, PPP1R2B, OR5BK1P, C14orf180, RP11-23J9.6, GJA9, KCNE2, LDHAL6B, SEC22B, SRA1, BANP, MYOT, DEFB109D, TRGV1, CSNK2A3, SRP54-AS1, FAM25BP, VPS11, ZFP92, SIGLEC12, RP4-777O23.3, NUP210P3

Transcription factor: ZNF747 (zinc finger protein 747)
